Transcription factor: ETV6 (ETS variant transcription factor 6)
Species: Homo sapiens
Database: ChEA3 tissue library, fibroblast
Content: genes co-expressed with the factor in samples of this tissue

Co-expressed genes (300):
BICC1, DPYSL2, ARID5B, GCNT4, RAP2B, CHP1, RP11-111F16.2, MARCKS, TTC39C, PPP1CB, FOS, SFTPB, SRSF6, RBMS3, MIER1, EYA3, PRXL2C, SAR1A, SEC22B, EEF1A1P2, CSNK1A1, SLC30A7, RP11-9D8.1, LSM12, RP11-288E14.2,
TBL1XR1, CFAP97D1, CAPZA1, TRA2A, EIF2S3, RUNX1T1, EEF1GP1, C6orf62, RBBP5, TMEM33, GGT6, LRTM1, CFAP107, PSME2P2, TMEM41B, RPS16P9, EEF1A1P8, TOR1AIP2, PTPN7, JAK3, ZDHHC8BP, NUDT19, TLK1, RP11-64K7.1, MOB1A,
PDXDC2P, RSPH10B, AP002962.1, CTTN, RSPH10B2, EEF1A1P25, PBOV1, BAG4, FNIP1, PRSS40A, PPP2R5C, RAB33B, STRC, PHACTR2, EEF1A1P36, TNRC6B, ERO1A, HSP90AA6P, GLRXP3, WBP2NL, ZNG1E, AGXT, SPCS2P4, RPL21P127, MEIS1,
RP11-85G20.2, LYL1, IFITM2, SLC36A2, COL28A1, STRN3, MORF4L1, CDC42SE2, MIDEAS, DNAJC3, CIROZ, CFAP69, MKRN9P, TAPBP, BROX, LCLAT1, ACSM2A, CNOT9, PSG10P, GP2, PTEN, EYS, STAT2, CLEC7A, NLRP12,
RPS18P13, IYD, CARMIL1, LDHAL6CP, CTB-134H23.3, TSPYL1, NBPF17P, RPL21P129, AC079834.1, SLC41A2, ZNF662, RGS13, RP11-234B24.6, NUDT3, SLC14A2, C1orf198, OTUD6A, CEACAM22P, RAB21, ANKRD45, PAFAH1B2, SERPINA10, ACVR2A, LILRB5, PCDHGA8,
CTD-2547L16.3, ENTPD1, CRTAM, SDR42E1, RP11-153M7.3, FUT6, DMBT1L1, XRRA1, ZBTB25, NR1I3, EGR1, AXL, FKBP1C, CRPPA, CAGE1, NDUFV2P1, AC156455.2, AEBP2, AC018738.2, RPL3P8, HTRA4, MRPS36P1, FTLP2, RP11-278L15.6, LDB3,
PRRG4, RP11-466F5.6, FRMPD3, RPL3P12, FTLP5, OR4A14P, PIP4K2A, CNP, RAP2C, HYAL4, DCUN1D4, CACUL1, EIF4EP2, CYP2B7P, C4BPB, ZNF527, MAST3, XKR4, PHACTR1, CRX, ATP6V0D2, NACA3P, MDS2, RP11-378G13.2, SLC47A2,
PPP3CA, RPL36AP15, IL12B, SLC25A5P1, NYAP2, C2orf68, IL23R, RP11-9J18.1, TMEM52B, DGKB, CYP46A1, TRAPPC2, RPL7P61, R3HDM2, CASP1, PDE6A, PAN3, FMO5, AC006386.1, AC012005.1, HTN1, RNF223, CTD-2073O6.1, RP11-536C10.3, TXLNA,
HLA-DQB1, SLC22A11, FAM114A1, FAM76A, TECRL, TRIM59, ANXA2P1, ARHGAP15, RP11-307A17.2, SPATA6L, CCDC144A, TCF23, TBC1D27P, NPFFR2, RP5-988G15.1, RPL7P26, NOS2P3, CLEC4M, NHSL1, URGCP-MRPS24, SEC14L4, ANKLE1, C3orf70, DNAJC22, SGSM1,
LCOR, TNFRSF9, CLEC4C, GAPDHP74, RP11-74M13.4, LINC02898, FAM47E, RGS9, RP11-78H18.2, ETNK1, GAPDHP20, MIR1915HG, RP1-34L19.1, AC067945.3, RP11-362F19.2, GRM7, TASL, POU5F1B, UBE2D4, RP11-481E4.1, RDH16, SLC66A1LP, TMEM239, RP5-1000K24.2, FER1L5,
EEF1A1P26, FPR1, FOXP2, CSNK2A2, SIGLEC10, SLC24A2, GDAP2, IAH1, CD163, GLIPR1L2, RASSF6, ATP1B4, CR1, RWDD2B, CHST6, RP11-136I14.3, PTCHD1, IARS2P1, KCNK3, MOGAT3, HSPB3, PON3, CX3CL1, GABRG3, GLTP,
RP11-254A17.1, PSPN, CCDC158, ASPA, MTPAP, LY9, ZDHHC15, PINLYP, EPB41L4A, DNAJC16, SLC16A4, DCUN1D1, TRPV3, XAGE5, PRR19, TAF1L, DOCK5, GAPDHP28, AC016712.1, LILRA2, APOOL, TFAP2C, PER2, RBBP4P1, VWA5B1
